# Subretinal Fibrosis

Organism: Rattus norvegicus
Source: Rat Genome Database disease ontology annotations
Evidence codes: ISO sequence orthology

Fibrosis of the subretinal space resulting from hemorrhage of abnormal blood vessels, which are created by macular degeneration-associated choroidal neovascularization.

Genes annotated directly (2):
- Il6 (interleukin 6): ISO PMID:24790857
- Il6r (interleukin 6 receptor): treatment, ISO PMID:24790857

Identifier: DOID:9008523
Parent terms: is a Kuhnt-Junius degeneration; is a Fibrosis
